hydrogen peroxide catabolic process
Rattus norvegicus, Gene Ontology annotations

The chemical reactions and pathways resulting in the breakdown of hydrogen peroxide (H2O2).

Identifier: GO:0042744
Synonyms: H2O2 catabolic process; hydrogen peroxide breakdown; hydrogen peroxide catabolism; hydrogen peroxide degradation
Parent terms: is a catabolic process; is a hydrogen peroxide metabolic process
Aspect: biological process
Evidence codes: IBA biological aspect of ancestor; IDA direct assay; IEA electronic annotation; IMP mutant phenotype; ISO sequence orthology

Genes annotated directly (17):
- Mpo (myeloperoxidase): acts upstream of or within, ISO | involved in, IEA; ISO
- Prdx5 (peroxiredoxin 5): involved in, IBA; ISO
- Pxdn (peroxidasin): involved in, IEA; ISO
- Prdx1l1 (peroxiredoxin 1-like 1): involved in, IBA
- Cat (catalase): acts upstream of or within, ISO | involved in, IMP PMID:14713308; IDA PMID:17576767; IEA; IBA; 1 more
- Txnrd1 (thioredoxin reductase 1): involved in, IMP PMID:10849437
- Prdx1 (peroxiredoxin 1): acts upstream of or within, ISO | involved in, IBA; ISO
- Prdx4 (peroxiredoxin 4): involved in, IBA
- Prdx2 (peroxiredoxin 2): acts upstream of or within, ISO | involved in, IBA
- Hba-a1 (hemoglobin alpha, adult chain 1): involved in, ISO
- Gpx1 (glutathione peroxidase 1): acts upstream of or within, ISO | involved in, IBA; IEA; ISO
- Gpx3 (glutathione peroxidase 3): involved in, IBA
- Prdx3 (peroxiredoxin 3): acts upstream of or within, ISO | involved in, IBA; ISO
- Apoa4 (apolipoprotein A4): involved in, IEA; ISO
- Hba-a2 (hemoglobin alpha, adult chain 2): involved in, ISO
- Hbb-b1 (hemoglobin, beta adult major chain): involved in, ISO
- Prdx6 (peroxiredoxin 6): involved in, IDA PMID:8641418
